Organism: Mus musculus
Source: RegNetwork

Targets (4):
Meox2, Csde1, Tle6, Cers2

Regulator: Hoxd3 (homeobox D3)
